ARF4 (Homo sapiens): relations recorded in MSigDB transcription factor motif sets

ARF4 has its expression controlled by ATF6; E4F1; ETS2; MAFG; MAZ; NFE2L1; NRF1; REPIN1; SOX9.